Gene set: PMC3145766-pone.0022856.s007.xlsx-Down-reg-overrep-bp-BINGO-Unnamed 43
Species: Homo sapiens
Database: Enrichr library Rummagene signatures
Study: PMC3145766
Set type: gene sets mined from supplementary tables of open-access papers
Resource: https://rummagene.com/

Labelled down (11):
- DKK1 (dickkopf Wnt signaling pathway inhibitor 1)
- VSNL1 (visinin like 1)
- NEK8 (NIMA related kinase 8)
- MTERF3 (mitochondrial transcription termination factor 3)
- RIF1 (replication timing regulatory factor 1)
- TMEM125 (transmembrane protein 125)
- G3BP1 (G3BP stress granule assembly factor 1)
- ADD3 (adducin 3)
- LUM (lumican)
- DESI2 (desumoylating isopeptidase 2)
- FUCA2 (alpha-L-fucosidase 2)
